Disease: X-Linked Thrombophilia due to Factor VIII Defect
Species: Homo sapiens
Database: Rat Genome Database disease ontology annotations
Description: A disease associated with markedly elevated F8 levels and severe thrombophilia. Caused by mutation in the F8 gene on chromosome Xq28.
Identifier: DOID:9003305
Synonyms: THPH13; THROMBOPHILIA, X-LINKED, DUE TO FACTOR 8 DEFECT
Parent terms: is a X-linked monogenic disease; is a thrombophilia
Evidence codes: IAGP association of genotype and phenotype

Genes annotated directly (1):
- F8 (coagulation factor VIII): IAGP from ClinVar; IAGP from OMIM; IAGP from ClinVar PMID:10691849; 8 more
